Organism: Xenopus tropicalis
Source: Alliance of Genome Resources disease annotations
Evidence codes: IEA electronic annotation

Associated genes (13):
- acta1 (actin, alpha 1, skeletal muscle): implicated via orthology, IEA based on ACTA1 (Hsa)
- celf1 (CUGBP Elav-like family member 1): implicated via orthology, IEA based on CELF1 (Hsa)
- celf3 (CUGBP, Elav-like family member 3): implicated via orthology, IEA based on bru3 (Dme)
- celf4 (CUGBP, Elav-like family member 4): implicated via orthology, IEA based on bru3 (Dme)
- celf5 (CUGBP Elav-like family member 5): implicated via orthology, IEA based on bru3 (Dme)
- dmpk (DM1 protein kinase): implicated via orthology, IEA based on DMPK (Hsa), Dmpk (Mmu)
- ldb3 (LIM domain binding 3): marker via orthology, IEA based on LDB3 (Hsa)
- mbnl1 (muscleblind like splicing regulator 1): implicated via orthology, IEA based on mbl (Dme)
- mbnl2 (muscleblind-like splicing regulator 2): implicated via orthology, IEA based on mbl (Dme)
- mbnl3 (muscleblind-like splicing regulator 3): implicated via orthology, IEA based on mbl (Dme)
- MGC75582 (MGC75582, possible similarity to act2): implicated via orthology, IEA based on ACTA1 (Hsa)
- rbfox2 (RNA binding fox-1 homolog 2): marker via orthology, IEA based on RBFOX2 (Hsa)
- six4 (SIX homeobox 4): implicated via orthology, IEA based on unc-39 (Cel)

Further genes annotated to more specific terms (2):
hmgn2, pitx2

Disease: myotonic dystrophy type 1
A myotonic disease that is characterized by progressive muscle wasting and weakness affecting the distal skeletal and smooth muscles of lower legs, hands, neck, and face along with myotonia and cataracts and has material basis in the autosomal dominant inheritance of the DMPK gene containing an expansion of a CTG trinucleotide repeat in the non-coding region.
Identifier: DOID:11722
Synonyms: congenital myotonic dystrophies; congenital myotonic dystrophy; DM; DM1; dystrophia myotonica; dystrophia myotonica 1
Parent terms: is a myotonic disease; is a Nervous System Heredodegenerative Disorders
Child terms with annotated genes: Axenfeld-Rieger syndrome type 1 (2)
